RIPK1 (receptor interacting serine/threonine kinase 1)
Homo sapiens, PTMsigDB

Category: kinase substrate sites curated by PhosphoSitePlus

Substrates and sites (2):
- DAB2IP (DAB2 interacting protein): S728
- RIPK1 (receptor interacting serine/threonine kinase 1): S15; S166; S14; S20; S161
